# autosomal recessive intellectual developmental disorder 80 with variant lissencephaly

Organism: Rattus norvegicus
Source: Rat Genome Database disease ontology annotations
Evidence codes: ISO sequence orthology

An autosomal recessive intellectual developmental disorder that is characterized by  global developmental delay with mildly to moderately impaired intellectual development and behavioral abnormalities and that has material basis in homozygous or compound heterozygous mutation in the CASP2 gene on chromosome 7q34.

Genes annotated directly (1):
- Casp2 (caspase 2): ISO from OMIM; ISO from ClinVar PMID:25741868

Identifier: DOID:0061385
Synonyms: autosomal recessive intellectual developmental disorder 80; MRT80
Parent terms: is a autosomal recessive intellectual developmental disorder
